Organism: Mus musculus
Source: miEAA, GO Annotations indirect mature

microRNAs (26):
- mmu-miR-339-5p
- mmu-miR-433-3p
- mmu-miR-691
- mmu-miR-337-3p
- mmu-miR-350-3p
- mmu-miR-3073a-5p
- mmu-miR-3089-5p
- mmu-miR-665-3p
- mmu-miR-9-5p
- mmu-miR-186-5p
- mmu-miR-1930-5p
- mmu-miR-5135
- mmu-miR-448-5p
- mmu-miR-3079-3p
- mmu-miR-466g
- mmu-miR-3093-3p
- mmu-miR-802-5p
- mmu-miR-3971
- mmu-miR-1195
- mmu-miR-470-5p
- mmu-miR-125b-2-3p
- mmu-miR-1950
- mmu-miR-370-3p
- mmu-miR-686
- mmu-miR-145a-5p
- mmu-miR-139-5p

microRNA set: endonucleolytic cleavage in 5'-ETS of tricistronic rRNA transcript (SSU-rRNA, 5.8S rRNA, LSU-rRNA) (GO:0000480)
